# ABprppppp

Organism: Caenorhabditis elegans
Source: Alliance of Genome Resources curated wild-type expression

embryonic cell

Genes expressed here (6):
- egl-18 (Putative transcription factor egl-18): (Nematoda Life Stage, in situ reporter) PMID:11532911
- elt-6 (Transcription factor elt-6): (Nematoda Life Stage, in situ reporter) PMID:11532911
- hlh-2 (Helix-loop-helix protein hlh-2): (Nematoda Life Stage, immunohistochemistry) PMID:9187144
- mab-5 (Homeobox protein mab-5): (Nematoda Life Stage, in situ reporter) PMID:1363090
- pal-1 (Homeobox protein pal-1): (Nematoda Life Stage, immunohistochemistry) PMID:11133155
- ten-1 (EGF-like domain-containing protein;Teneurin-1;Tox-GHH domain-containing protein): (Nematoda Life Stage, in situ reporter) PMID:15936327

Identifier: WBbt:0005983
Parent terms: is a embryonic cell
